Set: NAA40
Species: Homo sapiens
Database: Enrichr library BioPlex 2017
Set type: proteins that physically interact with the named protein or belong to its complex
Resource: http://bioplex.hms.harvard.edu/

Genes (13):
- ANGEL2 (angel homolog 2)
- ATG7 (autophagy related 7)
- GLRX3 (glutaredoxin 3)
- H2AC21 (H2A clustered histone 21)
- MACROH2A1 (macroH2A.1 histone)
- MCM2 (minichromosome maintenance complex component 2)
- METAP1 (methionyl aminopeptidase 1)
- PARP2 (poly(ADP-ribose) polymerase 2)
- SSRP1 (structure specific recognition protein 1)
- SUPT16H (SPT16 homolog, facilitates chromatin remodeling subunit)
- TPP2 (tripeptidyl peptidase 2)
- UBA52 (ubiquitin A-52 residue ribosomal protein fusion product 1)
- XPC (XPC complex subunit, DNA damage recognition and repair factor)
